microRNA set: nucleoside monophosphate phosphorylation (GO:0046940)
Species: Mus musculus
Database: miEAA, GO Annotations indirect mature

microRNAs (3):
- mmu-miR-190a-5p
- mmu-miR-30a-5p
- mmu-miR-9-5p
